Organism: Caenorhabditis elegans
Source: WormBase phenotype annotations

Genes whose perturbation gives this phenotype (3):
- alg-2 (Protein argonaute-1): (allele) WBPaper00029211
- T07D3.10 (ncRNA): (allele) WBPaper00029211
- T07D3.11 (ncRNA): (allele) WBPaper00029211

Phenotype: dsRNA processing defective
The production of silencing RNA from dsRNA is significantly deficient compared to controls. Deficiencies in this process can result in a defective RNAi response compared to controls.
Identifier: WBPhenotype:0002153
Parent terms: is a RNA processing variant
